Organism: Macaca mulatta
Source: Gene Ontology annotations
Aspect: cellular component
Evidence codes: IBA biological aspect of ancestor; IEA electronic annotation

Genes annotated directly (3):
- IRF9 (interferon regulatory factor 9): part of, IEA
- STAT1 (signal transducer and activator of transcription 1): part of, IBA; IEA
- STAT2 (signal transducer and activator of transcription 2): part of, IBA; IEA

GO term: ISGF3 complex
A transcription factor complex that consists of a Stat1-Stat2 heterodimer and the IRF9 protein.
Identifier: GO:0070721
Synonyms: interferon-stimulated gene factor 3 transcription complex
Parent terms: is a RNA polymerase II transcription regulator complex
